PLP2
Homo sapiens, Harmonizome dataset Pathway Commons Protein-Protein Interactions

proteolipid protein 2 (colonic epithelium-enriched). This gene encodes an integral membrane protein that localizes to the endoplasmic reticulum in colonic epithelial cells. The encoded protein can multimerize and may function as an ion channel. A polymorphism in the promoter of this gene may be linked to an increased risk of X-linked mental retardation. A pseudogene of this gene is found on chromosome 5. [provided by RefSeq, Jan 2010] (NCBI Entrez Gene Database, 5355)

Link: http://www.ncbi.nlm.nih.gov/gene/5355
Set type: interacting protein
Association: protein-protein associations from low-throughput or high-throughput protein-protein interaction data
Measurement: association by data aggregation

Genes (58):
- VAPA (VAMP associated protein A)
- TXN (thioredoxin)
- FKBP8 (FKBP prolyl isomerase 8)
- STT3B (STT3 oligosaccharyltransferase complex catalytic subunit B)
- USP19 (ubiquitin specific peptidase 19)
- CCR1 (C-C motif chemokine receptor 1)
- SSB (small RNA binding exonuclease protection factor La)
- VHL (von Hippel-Lindau tumor suppressor)
- SUMO2 (small ubiquitin like modifier 2)
- HNRNPF (heterogeneous nuclear ribonucleoprotein F)
- HSPE1 (heat shock protein family E (Hsp10) member 1)
- NAP1L1 (nucleosome assembly protein 1 like 1)
- VKORC1 (vitamin K epoxide reductase complex subunit 1)
- IKBKE (inhibitor of nuclear factor kappa B kinase subunit epsilon)
- ELAVL1 (ELAV like RNA binding protein 1)
- ELP1 (elongator acetyltransferase complex subunit 1)
- SLC12A4 (solute carrier family 12 member 4)
- TUBB4B (tubulin beta 4B class IVb)
- PRDX1 (peroxiredoxin 1)
- BIN1 (bridging integrator 1)
- SLC25A5 (solute carrier family 25 member 5)
- NPM1 (nucleophosmin 1)
- SLC25A3 (solute carrier family 25 member 3)
- SLC25A6 (solute carrier family 25 member 6)
- MOB1B (MOB kinase activator 1B)
- DLGAP4 (DLG associated protein 4)
- IRS4 (insulin receptor substrate 4)
- DHODH (dihydroorotate dehydrogenase (quinone))
- SHBG (sex hormone binding globulin)
- MRPL41 (mitochondrial ribosomal protein L41)
- MOB1A (MOB kinase activator 1A)
- SYNCRIP (synaptotagmin binding cytoplasmic RNA interacting protein)
- STMN1 (stathmin 1)
- LAGE3 (L antigen family member 3)
- UBC (ubiquitin C)
- ACTBL2 (actin beta like 2)
- PRKAB1 (protein kinase AMP-activated non-catalytic subunit beta 1)
- S100A11 (S100 calcium binding protein A11)
- SMYD3 (SET and MYND domain containing 3)
- CD2BP2 (CD2 cytoplasmic tail binding protein 2)
- ILF3 (interleukin enhancer binding factor 3)
- MARCKS (myristoylated alanine rich protein kinase C substrate)
- TPI1 (triosephosphate isomerase 1)
- MIF (macrophage migration inhibitory factor)
- SFXN3 (sideroflexin 3)
- MRPL9 (mitochondrial ribosomal protein L9)
- HSPD1 (heat shock protein family D (Hsp60) member 1)
- PPIA (peptidylprolyl isomerase A)
- BASP1 (brain abundant membrane attached signal protein 1)
- MRPL30 (mitochondrial ribosomal protein L30)
- NUDCD2 (NudC domain containing 2)
- BCAP31 (B cell receptor associated protein 31)
- TUBB (tubulin beta class I)
- ENO1 (enolase 1)
- VAPB (VAMP associated protein B and C)
- PTCD3 (pentatricopeptide repeat domain 3)
- HSPA5 (heat shock protein family A (Hsp70) member 5)
- CLN8 (CLN8 transmembrane ER and ERGIC protein)
